Organism: Mus musculus
Source: miEAA, NPInter mature

microRNAs (2):
mmu-miR-182-5p, mmu-miR-96-5p

microRNA set: Tpm1
